# ZNF467 (zinc finger protein 467)

Organism: Homo sapiens
Source: ChEA3 tissue library, hematopoietic
Content: genes co-expressed with the factor in samples of this tissue

Co-expressed genes (300):
ARRB2, MYO1F, EFHD2, ZBTB7B, NBEAL2, SPI1, APOBR, ZYX, VASP, WAS, RNF166, GNAI2, COTL1, NFAM1, GMIP, CORO1A, PLCB2, TGFB1, ITGAM, ARAP1, ITGB2, PPP1R9B, FMNL1, VSIR, PBX2,
CFP, SIRPA, FGR, TCIRG1, RAB5C, S100A9, HK3, SH3BP1, ARHGEF1, CD93, SLC6A6, ARHGAP4, JUNB, KLF2, CTSZ, PNPLA2, INPPL1, NCF2, GRINA, OGFR, CYBA, PREX1, SIPA1, IMPDH1, FCN1,
ITM2B, CHMP4B, RIN3, PRKACA, MAP3K11, RASAL3, DGKZ, PRAM1, PSAP, MARK2, GRN, GRK2, NPEPL1, MINK1, RARA, KCNQ1, BCL6, UNC13D, UBTD1, NAPRT, CTSD, ZNF385A, PLEKHO2, CTD-3214H19.16, LASP1,
SBNO2, SUN2, CTSS, TLR2, PKN1, THEMIS2, SERPINA1, GRK6, ARL8A, CYBB, ARHGAP30, ARAP3, EHBP1L1, STX11, FURIN, SH3BP2, GNB2, PLXNB2, LRCH4, TSC22D4, CSF3R, PITPNM1, CCDC88B, AC093162.5, PPP1R12C,
SLC15A3, PLPPR2, TPP1, MYH9, PXN, PPP1R18, ADAM8, ATXN7L3, PNPLA6, FBRS, ATG16L2, ISY1-RAB43, RGS19, LMTK1, ZFP36, MCL1, ARHGAP45, ELF4, PRKCD, FERMT3, PPM1F, S100A8, DCAF15, RASGRP4, NADK,
HLA-C, C5AR1, UNC93B1, MYO9B, DNM2, MBD6, HDAC10, MGAT1, CTDSP1, NCF1C, MSN, TEPSIN, MYO1G, MMP25, ACSL1, TLR4, PLEKHM2, STAC3, ARHGDIA, APLP2, ANAPC2, CLCN7, GAA, IER2, HSPA12B,
ZNF865, MIDN, HLA-B, FLNA, RXRA, TP53I11, GAS7, DLG4, CARD9, AP5B1, ANXA11, TYK2, MAN2B1, ABTB1, CSK, LMF2, SSBP4, RAB35, KCNAB2, CEBPD, NCOR2, GSN, SNX18, S100A4, MID1IP1,
MAP7D1, SSH3, TGOLN2, RNASET2, FCGR1BP, EMILIN2, LRRC4, LYZ, USF2, RAB40C, TMEM170B, CLASRP, TKT, PLXND1, TLN1, LIMD2, LTB4R2, TNFRSF1B, RP1-229K20.5, PIM3, RGS14, DYSF, HCK, NDOR1, DNAJC5,
OSCAR, ATF4, PLBD1, ATP6AP1, TECPR1, GLT1D1, AC018755.18, KLF16, ARHGAP9, ABHD8, PARP10, EVI2B, PFN1, ADGRE5, MEGF9, ABHD17A, DUSP1, LYN, CAPN1, CIC, IRS2, GNB1, BST1, APH1A, MAFB,
HLX, PTK2B, RELT, KLF13, PPP1R15A, CSTA, ALOX5, TBC1D2, STAT6, LSM14B, JDP2, C3AR1, RAB31, ZC3H12A, TBKBP1, G6PD, ACIN1, RNPEPL1, STK10, CEBPB, ZNF710, EHD1, DENND3, FRAT1, TNFAIP2,
DAGLA, LRP3, REXO1, IL10RA, RALY, LILRB2, LRRK2, LAMP1, CAMTA2, ACAP3, PCBP1, CST3, ACADVL, CORO1B, MPEG1, CMIP, PPP6R1, ESRRA, ZMYND15, MAPKAPK2, GIMAP1-GIMAP5, RP11-848G14.5, FLII, ZNF316, NFKBIZ,
FES, IRAK3, TRAPPC14, LOXHD1, ADGRG3, TAF6L, FLOT1, NUCB1, TREM1, LAPTM5, SLC38A10, TRIB1, MNDA, FOSL2, IL13RA1, CD14, TCF3P1, RAP1GAP2, ABCD1, SH3BP5L, CAPNS1, SIGLEC5, STIMATE-MUSTN1, CEACAM4, RGL2
